opsismodysplasia
Homo sapiens, GenCC gene-disease validity submissions

Identifier: MONDO:0009785

Genes (1):
- INPPL1 (inositol polyphosphate phosphatase like 1): strong (autosomal recessive, Labcorp Genetics (formerly Invitae)) PMID:15654325 PMID:23273567; supportive (autosomal recessive, Orphanet) PMID:23263569 PMID:23273567; definitive (autosomal recessive, G2P) PMID:23273569; strong (autosomal recessive, PanelApp Australia) PMID:23273567 PMID:34094554; 1 more
